# Nr1h4

Organism: Mus musculus
Source: miEAA, TransmiR Transcription factors precursor

microRNAs (40):
mmu-mir-1191b mmu-mir-6900 mmu-mir-1970c mmu-mir-5619 mmu-mir-5100 mmu-mir-7653 mmu-mir-3073b mmu-mir-499 mmu-mir-7034 mmu-mir-6909 mmu-mir-340 mmu-mir-144 mmu-mir-6940 mmu-mir-7687 mmu-mir-3073a mmu-mir-1929 mmu-mir-3569 mmu-mir-6353 mmu-mir-6930 mmu-mir-5124a mmu-mir-1199 mmu-mir-22 mmu-mir-7240 mmu-mir-6978 mmu-mir-8114
mmu-mir-451a mmu-mir-7011 mmu-mir-6939 mmu-mir-33 mmu-mir-6236 mmu-mir-101c mmu-mir-7088 mmu-mir-8102 mmu-mir-1843b mmu-mir-7082 mmu-mir-5627 mmu-mir-7065 mmu-mir-185 mmu-mir-1968 mmu-mir-6901
